# tubulin complex assembly

Organism: Saccharomyces cerevisiae S288C
Source: Gene Ontology annotations
Aspect: biological process
Evidence codes: IBA biological aspect of ancestor; IEA electronic annotation; IGI genetic interaction; IMP mutant phenotype

The aggregation and bonding together of alpha- and beta-tubulin to form a tubulin heterodimer.

Genes annotated directly (10):
- CIN1 (Cin1p): involved in, IGI with RBL2 PMID:9215891; IMP PMID:9215891; IEA
- CIN2 (GTPase-activating protein CIN2): involved in, IGI with RBL2 PMID:9215891; IMP PMID:9215891
- CIN4 (Arf family GTPase CIN4): involved in, IGI with RBL2 PMID:9215891; IMP PMID:9215891
- GIM3 (tubulin-binding prefolding complex subunit GIM3): involved in, IMP PMID:9463374
- GIM4 (tubulin-binding prefolding complex subunit GIM4): involved in, IMP PMID:9463374
- GIM5 (Gim5p): involved in, IMP PMID:9463374
- PAC10 (tubulin-binding prefolding complex subunit PAC10): involved in, IMP PMID:9611197; IBA
- PAC2 (Pac2p): involved in, IGI with RBL2 PMID:9215891; IMP PMID:9215891
- RBL2 (Rbl2p): involved in, IMP PMID:10978276; IMP PMID:11739729; IEA; IBA
- YKE2 (tubulin-binding prefolding complex subunit YKE2): involved in, IMP PMID:9463374

Further genes annotated to more specific terms (1):
ALF1

Identifier: GO:0007021
Synonyms: tubulin assembly
Parent terms: is a protein-containing complex assembly
Child terms with annotated genes: post-chaperonin tubulin folding pathway (5)
